GO term: chlorophyllase activity
Species: Arabidopsis thaliana
Database: Gene Ontology annotations
Description: Catalysis of the reaction: chlorophyll + H2O = phytol + chlorophyllide.
Identifier: GO:0047746
Parent terms: is a carboxylic ester hydrolase activity
Aspect: molecular function
Evidence codes: IBA biological aspect of ancestor; IDA direct assay; IEA electronic annotation

Genes annotated directly (3):
- AT5G38520 (alpha/beta-Hydrolases superfamily protein): enables, IDA PMID:27920339; IBA
- CLH1 (chlorophyllase 1): enables, IDA PMID:10611389; IEA; IBA
- CLH2 (chlorophyllase 2): enables, IDA PMID:10611389; IEA; IBA
